Compound: COMPOUND 18E [PMID: 31670517]
Species: Homo sapiens
Database: DGIdb

Targets (4):
- JAK1 (Janus kinase 1): inhibitor; GuideToPharmacology
- FLT3 (fms related receptor tyrosine kinase 3): inhibitor; GuideToPharmacology
- JAK2 (Janus kinase 2): inhibitor; GuideToPharmacology
- JAK3 (Janus kinase 3): inhibitor; GuideToPharmacology
